# chronic eosinophilic pneumonia

Organism: Homo sapiens
Source: Harmonizome dataset DISEASES Text-mining Gene-Disease Association Evidence Scores
Set type: disease
Association: gene-disease associations from automated text-mining of biomedical literature
Measurement: association by text-mining

An eosinophilic pneumonia which slowly progresses over weeks to months. Life-threatening shortness of breath can develop if the condition is not treated. Individuals are often diagnosed with asthma before the advent of this disease. (Human Disease Ontology, DOID_9502)

Genes (34):
- IL5 (interleukin 5)
- FLNC (filamin C)
- CLC (Charcot-Leyden crystal galectin)
- RNASE2 (ribonuclease A family member 2)
- ADAM8 (ADAM metallopeptidase domain 8)
- CSF2 (colony stimulating factor 2)
- CTSH (cathepsin H)
- RNASE3 (ribonuclease A family member 3)
- CCL3 (C-C motif chemokine ligand 3)
- LGALS9 (galectin 9)
- LRBA (LPS responsive beige-like anchor protein)
- IL2RA (interleukin 2 receptor subunit alpha)
- IL33 (interleukin 33)
- CD4 (CD4 molecule)
- HLA-DPB1 (major histocompatibility complex, class II, DP beta 1)
- FIP1L1 (factor interacting with PAPOLA and CPSF1)
- EPX (eosinophil peroxidase)
- B3GAT1 (beta-1,3-glucuronyltransferase 1)
- SCGB1A1 (secretoglobin family 1A member 1)
- CCL11 (C-C motif chemokine ligand 11)
- CTSG (cathepsin G)
- CCR3 (C-C motif chemokine receptor 3)
- HBD (hemoglobin subunit delta)
- IDO1 (indoleamine 2,3-dioxygenase 1)
- FOXP3 (forkhead box P3)
- CXCL9 (C-X-C motif chemokine ligand 9)
- NELFCD (negative elongation factor complex member C/D)
- CXCR3 (C-X-C motif chemokine receptor 3)
- IL18 (interleukin 18)
- CTSS (cathepsin S)
- ITGA4 (integrin subunit alpha 4)
- HBB (hemoglobin subunit beta)
- ICAM1 (intercellular adhesion molecule 1)
- CD69 (CD69 molecule)
